NRN1
Homo sapiens, miEAA, NPInter mature

microRNAs (54):
- hsa-miR-624-3p
- hsa-miR-6838-5p
- hsa-miR-642a-5p
- hsa-miR-890
- hsa-miR-107
- hsa-miR-497-3p
- hsa-miR-922
- hsa-miR-646
- hsa-miR-25-3p
- hsa-miR-34b-3p
- hsa-miR-363-3p
- hsa-miR-449c-3p
- hsa-miR-541-3p
- hsa-miR-195-3p
- hsa-miR-374b-3p
- hsa-miR-15b-3p
- hsa-miR-103a-2-5p
- hsa-miR-608
- hsa-miR-342-3p
- hsa-miR-621
- hsa-miR-92a-2-5p
- hsa-miR-34a-3p
- hsa-miR-4276
- hsa-miR-671-3p
- hsa-miR-449a
- hsa-miR-3065-3p
- hsa-miR-9-3p
- hsa-miR-15a-3p
- hsa-miR-1293
- hsa-miR-1299
- hsa-miR-96-3p
- hsa-miR-374a-3p
- hsa-miR-873-5p
- hsa-miR-192-3p
- hsa-miR-1206
- hsa-miR-16-1-3p
- hsa-miR-663b
- hsa-miR-3163
- hsa-miR-4282
- hsa-miR-4324
- hsa-miR-184
- hsa-miR-577
- hsa-miR-3183
- hsa-miR-654-3p
- hsa-miR-335-3p
- hsa-miR-34c-3p
- hsa-miR-28-3p
- hsa-miR-449b-3p
- hsa-miR-522-3p
- hsa-miR-1915-3p
- hsa-miR-224-3p
- hsa-miR-424-3p
- hsa-miR-1200
- hsa-miR-369-3p
